microRNA set: RPS4Y1
Species: Homo sapiens
Database: miEAA, miRTarBase mature

microRNAs (11):
hsa-let-7c-5p, hsa-miR-19a-3p, hsa-miR-19b-3p, hsa-miR-208a-3p, hsa-miR-208b-3p, hsa-miR-31-5p, hsa-miR-3617-5p, hsa-miR-499a-5p, hsa-miR-641, hsa-miR-7161-3p, hsa-miR-8063
